Organism: Bos taurus
Source: Gene Ontology annotations
Aspect: biological process
Evidence codes: IBA biological aspect of ancestor; IEA electronic annotation

Genes annotated directly (3):
- PPP3R2 (protein phosphatase 3 regulatory subunit B, beta): involved in, IBA
- CALM (calmodulin-like): involved in, IBA
- A0A3Q1MR28: involved in, IBA

Genes annotated directly: involved in, IEA (4):
CALM2, PPP3CA, PPP3CB, PPP3CC

Further genes annotated to more specific terms (6):
PPP3R1 AKAP5 NFATC2 ADGRB2 NFATC1 NFAM1

GO term: calcineurin-mediated signaling
Any intracellular signal transduction in which the signal is passed on within the cell by activation of a transcription factor as a consequence of dephosphorylation by Ca(2+)-activated calcineurin. The process begins with calcium-dependent activation of the phosphatase calcineurin. Calcineurin is a calcium- and calmodulin-dependent serine/threonine protein phosphatase with a conserved function in eukaryotic species from yeast to humans. In yeast and fungi, calcineurin regulates stress signaling and cell cycle, and sporulation and virulence in pathogenic fungi. In metazoans, calcineurin is involved in cell commitment, organogenesis and organ development and immune function of T-lymphocytes. By a conserved mechanism, calcineurin phosphatase activates fungal Crz1 and mammalian NFATc by dephosphorylation and translocation of these transcription factors to the nucleus to regulate gene expression.
Identifier: GO:0097720
Synonyms: calcineurin-mediated signalling
Parent terms: is a calcium-mediated signaling
Child terms with annotated genes: calcineurin-NFAT signaling cascade (8)
